# breast metaplastic carcinoma

Organism: Homo sapiens
Source: Rat Genome Database disease ontology annotations
Evidence codes: ISS sequence or structural similarity

A breast carcinoma that represents a mixed group of malignant neoplasms characterized by the histologic presence of two or more cellular types.

Genes annotated directly (1):
- CCN6 (cellular communication network factor 6): ISS from MouseDO

Identifier: DOID:4680
Synonyms: metaplastic carcinoma of breast; metaplastic carcinoma of the breast
Parent terms: is a breast carcinoma
